peroxisome biogenesis disorder 3A
Rattus norvegicus, Rat Genome Database disease ontology annotations

A Zellweger syndrome that has material basis in homozygous or compound heterozygous mutation in the PEX12 gene on chromosome 17.

Identifier: DOID:0080478
Synonyms: PBD3A; peroxisome biogenesis disorder 3A (Zellweger)
Parent terms: is a peroxisomal biogenesis disorder; is a Zellweger syndrome
Evidence codes: ISO sequence orthology

Genes annotated directly (1):
- Pex12 (peroxisomal biogenesis factor 12): ISO from OMIM; ISO from ClinVar PMID:10527683
